Organism: Homo sapiens
Source: miEAA, GO Annotations indirect mature

microRNAs (218):
hsa-miR-374b-5p, hsa-let-7b-3p, hsa-miR-5010-3p, hsa-miR-6726-5p, hsa-miR-423-5p, hsa-miR-5008-5p, hsa-miR-6787-5p, hsa-miR-4723-5p, hsa-miR-5692b, hsa-miR-6081, hsa-miR-3065-3p, hsa-miR-15a-5p, hsa-miR-29a-5p, hsa-miR-4436b-3p, hsa-miR-4779, hsa-miR-4519, hsa-miR-591, hsa-miR-93-3p, hsa-miR-185-3p, hsa-miR-16-5p, hsa-miR-663a, hsa-miR-2113, hsa-miR-1908-5p, hsa-miR-877-3p, hsa-miR-149-5p,
hsa-miR-769-5p, hsa-miR-6859-5p, hsa-miR-4498, hsa-miR-6840-3p, hsa-miR-125b-5p, hsa-miR-5011-5p, hsa-miR-27a-3p, hsa-let-7f-2-3p, hsa-miR-6870-5p, hsa-miR-4632-5p, hsa-miR-1277-5p, hsa-miR-1246, hsa-miR-665, hsa-miR-484, hsa-miR-199a-5p, hsa-miR-7854-3p, hsa-miR-5692c, hsa-let-7a-3p, hsa-miR-6875-5p, hsa-miR-183-5p, hsa-miR-4447, hsa-miR-3606-3p, hsa-miR-4695-5p, hsa-miR-4282, hsa-miR-4749-5p,
hsa-miR-448, hsa-miR-4418, hsa-miR-616-5p, hsa-miR-583, hsa-miR-4762-5p, hsa-miR-8485, hsa-miR-1185-2-3p, hsa-miR-4267, hsa-miR-221-5p, hsa-miR-4296, hsa-miR-3622b-5p, hsa-miR-513c-3p, hsa-miR-548t-3p, hsa-miR-199a-3p, hsa-miR-4728-5p, hsa-miR-3163, hsa-miR-5683, hsa-miR-548ap-3p, hsa-miR-548c-3p, hsa-miR-6879-5p, hsa-miR-1178-3p, hsa-miR-3125, hsa-miR-3150a-3p, hsa-miR-410-3p, hsa-miR-6827-5p,
hsa-miR-548as-3p, hsa-miR-762, hsa-miR-1185-1-3p, hsa-miR-2467-5p, hsa-miR-4789-5p, hsa-miR-548ay-3p, hsa-miR-6763-5p, hsa-miR-7106-5p, hsa-let-7f-1-3p, hsa-miR-455-3p, hsa-miR-382-5p, hsa-miR-26a-5p, hsa-miR-1233-5p, hsa-miR-920, hsa-miR-6787-3p, hsa-miR-210-3p, hsa-miR-190a-3p, hsa-miR-6759-5p, hsa-miR-34a-5p, hsa-miR-383-3p, hsa-miR-4784, hsa-miR-4322, hsa-miR-4643, hsa-miR-509-3-5p, hsa-miR-942-5p,
hsa-miR-149-3p, hsa-miR-377-3p, hsa-miR-6083, hsa-miR-3173-3p, hsa-miR-8064, hsa-miR-6802-5p, hsa-miR-185-5p, hsa-miR-409-5p, hsa-miR-4718, hsa-miR-409-3p, hsa-miR-5588-5p, hsa-miR-6731-5p, hsa-miR-4999-5p, hsa-miR-9-5p, hsa-miR-4492, hsa-miR-195-5p, hsa-miR-29a-3p, hsa-miR-3150b-3p, hsa-miR-4706, hsa-miR-155-5p, hsa-miR-224-5p, hsa-miR-98-3p, hsa-miR-1-3p, hsa-miR-708-5p, hsa-miR-4666a-3p,
hsa-miR-1343-5p, hsa-miR-4265, hsa-miR-6735-5p, hsa-let-7b-5p, hsa-miR-17-3p, hsa-miR-208a-5p, hsa-miR-4740-3p, hsa-miR-129-1-3p, hsa-miR-5697, hsa-miR-5591-5p, hsa-miR-3916, hsa-miR-8073, hsa-miR-5586-5p, hsa-miR-153-3p, hsa-miR-26a-1-3p, hsa-miR-33a-3p, hsa-miR-548b-3p, hsa-miR-5190, hsa-miR-30a-5p, hsa-miR-6742-5p, hsa-miR-5698, hsa-miR-513a-3p, hsa-miR-6785-5p, hsa-miR-4708-3p, hsa-miR-4720-5p,
hsa-miR-29b-3p, hsa-miR-92a-3p, hsa-miR-340-5p, hsa-miR-425-5p, hsa-miR-4781-5p, hsa-miR-6890-3p, hsa-miR-4472, hsa-miR-8085, hsa-miR-4465, hsa-miR-3621, hsa-miR-5001-5p, hsa-miR-1297, hsa-miR-6847-3p, hsa-miR-4668-5p, hsa-miR-4511, hsa-miR-765, hsa-miR-6815-5p, hsa-miR-939-5p, hsa-miR-218-5p, hsa-miR-615-3p, hsa-miR-369-3p, hsa-miR-7843-5p, hsa-miR-509-5p, hsa-miR-1910-5p, hsa-miR-744-5p,
hsa-miR-6090, hsa-miR-96-5p, hsa-miR-548at-3p, hsa-miR-491-5p, hsa-miR-4508, hsa-miR-6891-5p, hsa-miR-130a-3p, hsa-miR-4799-3p, hsa-miR-92b-3p, hsa-miR-346, hsa-miR-1537-5p, hsa-miR-6796-5p, hsa-miR-6856-5p, hsa-miR-3175, hsa-miR-6778-5p, hsa-miR-203a-3p, hsa-miR-495-5p, hsa-miR-3184-5p, hsa-miR-6865-5p, hsa-miR-501-5p, hsa-miR-99b-3p, hsa-miR-3151-5p, hsa-miR-124-3p, hsa-miR-342-3p, hsa-miR-542-3p,
hsa-miR-3691-3p, hsa-miR-4768-3p, hsa-miR-4497, hsa-miR-7111-5p, hsa-miR-4300, hsa-miR-26b-5p, hsa-miR-6883-5p, hsa-miR-374a-5p, hsa-miR-15b-5p, hsa-miR-6809-5p, hsa-miR-182-5p, hsa-miR-4317, hsa-miR-6825-5p, hsa-miR-208b-5p, hsa-miR-711, hsa-miR-548aa, hsa-miR-4761-3p, hsa-miR-338-5p

microRNA set: regulation of axon extension (GO:0030516)
